Disease: triple-A syndrome
Species: Homo sapiens
Database: Alliance of Genome Resources disease annotations
Description: A syndrome characterized by achalasia, adrenal insufficiency and alacrima and has material basis in mutations in the AAAS gene that encodes ALADIN within the nuclear envelope and results in dysfunction of the autonomic nervous system.
Identifier: DOID:0050602
Synonyms: AAAS; AAAS-RELATED CONDITION; AAAS-RELATED DISORDERS; AAA syndrome; ACHALASIA-ADDISONIANISM-ALACRIMA (TRIPLE-A) SYNDROME; achalasia-addisonianism-alacrima syndrome
Parent terms: is a autosomal recessive disease; is a syndrome; is a Adrenal Insufficiency; is a achalasia
Evidence codes: IAGP association of genotype and phenotype; IEA electronic annotation

Associated genes (1):
- AAAS (aladin WD repeat nucleoporin): implicated, IAGP | implicated via orthology, IEA based on Aaas (Mmu)
